bladder carcinoma
Xenopus tropicalis, Alliance of Genome Resources disease annotations

A urinary bladder cancer that has material basis in abnormally proliferating cells derives from epithelial cells.

Identifier: DOID:4007
Synonyms: carcinoma of bladder; carcinoma of urinary bladder; urinary bladder carcinoma
Parent terms: is a urinary bladder cancer; is a carcinoma
Child terms with annotated genes: bladder squamous cell carcinoma (1); bladder urothelial carcinoma (4)
Evidence codes: IEA electronic annotation

Associated genes (1):
- pmf1 (polyamine-modulated factor 1): implicated via orthology, IEA based on PMF1 (Hsa)

Further genes annotated to more specific terms (5):
fgfr3, sf3b1, ca2, pten, kdm6a
